# ATF5 (activating transcription factor 5)

Organism: Homo sapiens
Source: TransmiR v3, ChIP-seq

Level 1: binding at a predicted promoter (4):
hsa-mir-7-3, hsa-mir-4485, hsa-mir-4793, hsa-mir-12136

Level 2: binding at a promoter supported by high-throughput data (1):
hsa-mir-2909
